Organism: Homo sapiens
Source: miEAA, miRTarBase mature

microRNAs (1):
- hsa-miR-183-5p

microRNA set: ABCC10
